Gene set: Intracranial Aneurysm
Species: Homo sapiens
Database: Harmonizome dataset DisGeNET Gene-Disease Associations
Link: https://www.disgenet.org/browser/0/1/0/C0007766
Set type: disease
Association: gene-disease associations curated from genetic association studies
Measurement: genetic association by data aggregation from genome-wide association and other genetic association studies

Genes (279):
SYT1 APC SUSD1 CYP2C19 HLA-A APOC2 ACTA2 GREM1 KLF2 TGFBR1 CDH5 WNT3 MMP3 CCDC80 ELN CXCL12 IL10 HDAC9 CASP3 REN COQ7 STAT1 RBBP8 NOS3 ARHGAP32
TLR2 TIMP2 FGF2 RP1 PKD1 NF1 FN1 PIK3CD MET ANKRD44 CDKN2A IL1B NOS1AP UBR3 SELE DSCAM COL22A1 AGT MINK1 VEGFA IL2 LOXL3 HTR1B SRPK1 PEA15
STAT3 NT5C3A FMO4 ATG14 NOTCH3 AKAP10 MYO3B TIMP3 MYEOV ANGPTL6 JDP2 NF2 MCL1 MYOCD IRS2 DRAM1 C3AR1 TM7SF2 H3C1 ANXA3 SOX17 CDKN2B H3C11 RELA CST3
PIK3CB GDE1 TIMP1 GORASP1 SLC47A1 ATP12A CNNM2 COL3A1 SERPINA3 PKD2 PTGS2 ATP6V0A2 LOX CFD FLNA LINGO2 HIF1A NCF1 NFKB1 APOE CD14 TNFRSF1A ANGPT1 HSPG2 LIMK1
TMEM132B PCYT1A SAGE1 APOA1 AOC3 IL12A H3C4 STAT4 KLK4 ADAMTS15 PTGFR MYLK CARD11 TNFRSF13B FBN2 IL12B BOLL PCNT TNFSF10 PTEN H3C3 IQSEC1 HGF PTPRD FGF1
CTSS FBN1 SLC2A1 WWOX TCF12 HSPA5 PLAT VCAN ACE ETS1 WNK1 PDGFD IFT88 RNF213 EDN1 PLG TNF SERPINE1 THSD1 PRDM2 H3C12 DPP4 NIFK VSIG4 TOX
ALB MTHFR PIK3CG WDR48 H3C8 S100A8 S100A9 HAVCR2 COL4A1 PTGER2 TGFBR2 CAMK2B GYPE GYPB OCA2 ATP4A IL6 ESR1 INTS4 RNF144A PDLIM5 LOXL4 PSG5 PRDM9 SCN11A
SLC35F3 VHL COL1A2 AGMO DECR1 MMP1 IL2RG TLR4 NFE2L2 CTSK HPGD TGFB1 KDR FERD3L PRDM6 MMP9 CARHSP1 APOB CCL3 MT-CO2 LDLR LGALS9 CTSB ACE2 TGFBI
LBR LOC102724560 SLC2A14 EDNRA LTBP4 MPO VCAM1 ABCA1 ZNF365 BLM H3C2 H3C7 ACSM3 HLCS IARS1 LOXL1 LOXL2 CD163L1 ARHGEF28 BIRC2 NTM TCN2 HPN FHIT GSTO1
KLF5 TSC1 PROM1 KCNJ2 CBR1 DHFR TIMP4 VIP IFNG ARHGEF11 APOA2 TMOD1 GABPA MUC3B SLC19A1 LIFR IL1A ADCY10 SERPINA1 ADCY7 GBA1 MTR PIK3CA LPA E2F4
TGFBR3 CTNND1 CYBA OLFML2A MYH11 LMOD1 SETD2 TCF24 PARP1 IGF1 ABCA4 ENG CBS IL17A MMP2 MAS1 GYPA STARD13 LRRC3 CCL2 H3C10 HCCS H3C6 NOS2 ACTB
CARD8 AGER SCARF1 TWIST1
